GO term: phosphatidylinositol-mediated signaling
Species: Candida albicans SC5314
Database: Gene Ontology annotations
Description: The series of molecular signals in which a cell uses a phosphatidylinositol-mediated signaling to convert a signal into a response. Phosphatidylinositols include phosphatidylinositol (PtdIns) and its phosphorylated derivatives.
Identifier: GO:0048015
Synonyms: phosphatidylinositol-mediated signal transduction; phosphatidylinositol-mediated signalling; phosphoinositide-mediated signaling; phosphoinositide-mediated signalling
Parent terms: is a intracellular signal transduction
Aspect: biological process
Evidence codes: IBA biological aspect of ancestor; IMP mutant phenotype

Genes annotated directly (4):
- SUR7 (Sur7p): acts upstream of or within, IMP PMID:38776129
- INP51 (phosphoinositide 5-phosphatase): acts upstream of or within, IMP PMID:38776129
- INP52: acts upstream of or within, IMP PMID:38776129
- INP54: acts upstream of or within, IMP PMID:38776129

Genes annotated directly: involved in, IBA (4):
VPS34, PIKA, STT4, PLC1
